Disease: ureteral obstruction
Species: Rattus norvegicus
Database: Alliance of Genome Resources disease annotations
Description: An urinary tract obstruction that is characterized by a blockage in one or both of the tubes (ureters) that carry urine from the kidneys to the bladder.
Identifier: DOID:5199
Synonyms: ureteral obstructions
Parent terms: is a ureteral disease; is a urinary tract obstruction
Child terms with annotated genes: congenital anomalies of the kidney and urinary tract 2 (4)
Evidence codes: IDA direct assay; IEA electronic annotation; IEP expression pattern; IMP mutant phenotype

Associated genes (59):
- Abl1 (ABL proto-oncogene 1, non-receptor tyrosine kinase): marker, IEP PMID:15629889
- Ace (angiotensin I converting enzyme): implicated, IMP PMID:21667191
- Adamts1 (ADAM metallopeptidase with thrombospondin type 1 motif, 1): marker, IEP PMID:17583485
- Adcy6 (adenylate cyclase 6): marker, IEP PMID:18971210
- Adm (adrenomedullin): marker, IEP PMID:18945953
- Akt1 (AKT serine/threonine kinase 1): marker, IEP PMID:22085202
- Arg1 (arginase 1): marker, IEP PMID:18552509
- Arg2 (arginase 2): marker, IEP PMID:18552509
- Avpr2 (arginine vasopressin receptor 2): marker, IEP PMID:18971210
- B2m (beta-2 microglobulin): marker, IEP PMID:19536607
- Becn1 (beclin 1): marker, IEP PMID:23314838
- Casp12 (caspase 12): marker, IEP PMID:25707520
- Casp3 (caspase 3): marker, IEP PMID:29781318
- Casp7 (caspase 7): marker, IEP PMID:29781318
- Casp9 (caspase 9): marker, IEP PMID:29781318
- Cat (catalase): marker, IEP PMID:21305585
- Ccl11 (C-C motif chemokine ligand 11): marker via orthology, IEA based on CCL11 (Hsa)
- Ccn2 (cellular communication network factor 2): marker, IEP PMID:18987110
- Cfl1 (cofilin 1): marker, IEP PMID:24761003
- Col1a1 (collagen type I alpha 1 chain): marker, IEP PMID:20660018
- Col1a2 (collagen type I alpha 2 chain): marker, IEP PMID:20660018
- Cyp2j4 (cytochrome P450, family 2, subfamily j, polypeptide 4): implicated, IMP PMID:25840911; IMP (Cyp2j4<em1Sage>) PMID:25840911
- Ddit3 (DNA-damage inducible transcript 3): marker, IEP PMID:25707520
- Drd1 (dopamine receptor D1): marker, IEP PMID:14612384
- Edn1 (endothelin 1): marker, IEP PMID:12887768
- Fn1 (fibronectin 1): marker, IEP PMID:12218318
- Gfer (growth factor, augmenter of liver regeneration): marker, IEP PMID:24844766
- Gja4 (gap junction protein, alpha 4): marker, IEP PMID:12644912
- Gja5 (gap junction protein, alpha 5): marker, IEP PMID:12644912
- Gjb6 (gap junction protein, beta 6): marker, IEP PMID:12644912
- Hsd11b2 (hydroxysteroid 11-beta dehydrogenase 2): marker, IEP PMID:17475897
- Hspa5 (heat shock protein family A (Hsp70) member 5): marker, IEP PMID:25707520
- Icam1 (intercellular adhesion molecule 1): marker, IEP PMID:10930117
- Ifng (interferon gamma): implicated, IDA PMID:21216449
- Il1b (interleukin 1 beta): implicated, IDA PMID:21370451
- Il1rn (interleukin 1 receptor antagonist): implicated via orthology, IEA based on IL1RN (Hsa)
- Irf1 (interferon regulatory factor 1): marker, IEP PMID:12787392
- Irf5 (interferon regulatory factor 5): marker, IEP PMID:31177020
- Keap1 (Kelch-like ECH-associated protein 1): marker, IEP PMID:20734248
- Lum (lumican): marker, IEP PMID:12787392
- Mapk1 (mitogen activated protein kinase 1): implicated, IDA PMID:28063381
- Mapk3 (mitogen activated protein kinase 3): implicated, IDA PMID:28063381
- Mtor (mechanistic target of rapamycin kinase): marker, IEP PMID:22085202
- Nppa (natriuretic peptide A): implicated, IDA PMID:19223006
- Nqo1 (NAD(P)H quinone dehydrogenase 1): marker, IEP PMID:20734248
- Pak2 (p21 (RAC1) activated kinase 2): marker, IEP PMID:15629889
- Parp1 (poly (ADP-ribose) polymerase 1): marker, IEP PMID:29781318
- Pdgfb (platelet derived growth factor subunit B): marker, IEP PMID:10644908
- Relb (RELB proto-oncogene, NF-kB subunit): implicated, IDA PMID:9328931
- Romo1 (reactive oxygen species modulator 1): marker, IEP PMID:28791399
- Scnn1a (sodium channel epithelial 1 subunit alpha): marker, IEP PMID:17475897
- Scnn1b (sodium channel epithelial 1 subunit beta): marker, IEP PMID:17475897
- Scnn1g (sodium channel epithelial 1 subunit gamma): marker, IEP PMID:17475897
- Sell (selectin L): implicated, IMP PMID:10398147
- Serpine1 (serpin family E member 1): marker, IEP PMID:11832778 | implicated, IDA PMID:12365557
- Skil (SKI-like proto-oncogene): marker, IEP PMID:19382458
- Tnf (tumor necrosis factor): marker, IEP PMID:19541932
- Tnfrsf1a (TNF receptor superfamily member 1A): marker, IEP PMID:19541932
- Tnfrsf1b (TNF receptor superfamily member 1B): marker, IEP PMID:19541932

Further genes annotated to more specific terms (4):
- Bmp4 (bone morphogenetic protein 4)
- Mmp9 (matrix metallopeptidase 9)
- Tbx18 (T-box transcription factor 18)
- Timp1 (TIMP metallopeptidase inhibitor 1)
